positive regulation of lyase activity
Homo sapiens, Harmonizome dataset GO Biological Process Annotations 2015

Any process that activates or increases the frequency, rate or extent of lyase activity, the catalysis of the cleavage of C-C, C-O, C-N and other bonds by other means than by hydrolysis or oxidation, or conversely adding a group to a double bond. (Gene Ontology, GO_0051349)

Link: http://amigo.geneontology.org/amigo/term/GO:0051349
Set type: biological process

Genes (68):
ACR, ADCYAP1, ADCYAP1R1, ADORA2A, ADORA2B, ADORA3, ADRB1, ADRB2, ADRB3, AVPR2, CALCA, CALCR, CAP1, CAP2, CHRM1, CHRM2, CHRM3, CHRM4, CHRM5, CRHR1, DRD1, DRD3, DRD4, DRD5, EDNRA,
FSHR, FTMT, FXN, GHRHR, GIPR, GLP1R, GNAL, GPER1, GPR161, GPR21, GPR52, GUCA1A, GUCA1B, GUCA1C, GUCA2A, GUCA2B, HRH1, HRH2, HRH3, HRH4, HTR4, LHCGR, NF1, NOS1, NOS2,
NOS3, NTRK1, NTRK2, P2RY11, PARK7, PRKCA, RAF1, RCVRN, RUNDC3A, TAAR1, TAAR2, TAAR5, TAAR6, TAAR8, TIMP2, TSHR, VIP, VIPR2
